Organism: Rattus norvegicus
Source: Rat Genome Database disease ontology annotations
Evidence codes: ISO sequence orthology

Genes annotated directly (1):
- Pnpt1 (polyribonucleotide nucleotidyltransferase 1): ISO from CTD; ISO from OMIM; ISO from ClinVar PMID:24088041

Disease: spinocerebellar ataxia 25
An autosomal dominant cerebellar ataxia that is characterized by ataxia and sensory neuropathy, has material basis in repeat CAG expansion on chromosome 2p15-p21.
Identifier: DOID:0050974
Synonyms: SCA25; spinocerebellar ataxia type 25
Parent terms: is a autosomal dominant cerebellar ataxia
